microRNA set: NONHSAG010105
Species: Homo sapiens
Database: miEAA, NPInter mature

microRNAs (4):
- hsa-miR-135b-5p
- hsa-miR-33a-3p
- hsa-miR-33b-3p
- hsa-miR-876-5p
